Organism: Homo sapiens
Source: Enrichr library HuBMAP ASCTplusB augmented 2022
Set type: marker genes of a cell type
Resource: https://hubmapconsortium.github.io/ccf-asct-reporter/

Genes (106):
CD2, CD3D, CD3W, CD5, CD7, CD8A, RP11-270B14.1, RP11-270C12.3, RP11-270F18.2, RP11-270L13.1, RP11-270M14.1, RP11-271C24.3, RP11-271K11.1, RP11-271K11.5, RP11-271K11.6, RP11-272G22.1, RP11-272G22.2, RP11-272G22.3, RP11-272J7.6, RP11-272L13.2, RP11-272L13.4, RP11-272M24.2, RP11-272P10.3, RP11-273P3.1, RP11-274B18.3,
RP11-274B21.1, RP11-274B21.12, RP11-274B21.13, RP11-274B21.2, RP11-274B21.3, RP11-274B21.4, RP11-274B21.5, RP11-274E6.1, RP11-274E7.1, RP11-274E7.2, RP11-274J15.2, RP11-281B1.2, RP11-281H11.2, RP11-281J9.1, RP11-281O15.2, RP11-281O15.5, RP11-281O15.7, RP11-281P11.1, RP11-282M16.1, RP11-282M24.1, RP11-283C24.2, RP11-284B18.3, RP11-284H12.1, RP11-284L19.1, RP11-285A15.1,
RP11-285M22.2, RP11-286B5.1, RP11-286H14.1, RP11-286H14.2, RP11-286H14.4, RP11-286N22.8, RP11-287D1.3, RP11-287F9.1, RP11-287J9.1, RP11-288C17.1, RP11-288C17.3, RP11-288D15.1, RP11-288E14.2, RP11-288G3.3, RP11-288G3.4, RP11-288H12.3, RP11-288K12.1, RP11-289A15.1, RP11-289E15.1, RP11-289I10.2, RP11-289I10.3, RP11-289K10.1, RP11-28B23.1, RP11-28O3.1, RP11-28P17.3,
RP11-290D2.5, RP11-290H9.2, RP11-290I21.2, RP11-290L1.4, RP11-290L1.6, RP11-290L1.7, RP11-290L7.3, RP11-290L7.5, RP11-290O12.1, RP11-290P14.2, RP11-291C6.1, RP11-291H24.1, RP11-291L19.1, RP11-291L22.9, RP11-291O7.1, RP11-292B8.2, RP11-292I17.1, RP11-292K15.1, RP11-292K15.2, RP11-293A21.2, RP11-293B20.2, RP11-293B7.1, RP11-293D9.2, RP11-293F5.8, RP11-293G6__B.8,
RP11-293I14.2, RP11-293K19.1, RP11-294C11.1, RP11-294C11.10, RP11-294C11.11, RP11-294C11.3

Gene set: Surface Intraepithelial CD8+ Lymphocyte gamma/delta - Large Intestine
